Organism: Homo sapiens
Source: Harmonizome dataset HMDB Metabolites of Enzymes
Set type: metabolite
Association: protein-metabolite associations by manual literature curation
Measurement: association by literature curation

Genes (42):
ABHD4, ATP10A, ATP10B, ATP10D, ATP11A, ATP11B, ATP11C, ATP8A1, ATP8A2, ATP8B1, ATP8B2, ATP8B3, ATP8B4, ATP9A, CEPT1, NAPEPLD, PEBP1, PEBP4, PEMT, PISD, PLA2G10, PLA2G12B, PLA2G1B, PLA2G2D, PLA2G2E,
PLA2G2F, PLA2G3, PLA2G4A, PLA2G4B, PLA2G5, PLA2G6, PLD1, PLD2, PLD3, PLD4, PLSCR1, PLSCR2, PLSCR3, PLSCR4, PLSCR5, PLTP, SELENOI

Gene list: PE(20:4(8Z,11Z,14Z,17Z)/20:1(11Z))
Link: http://www.hmdb.ca/metabolites/HMDB09428
